GO term: face development
Species: Homo sapiens
Database: Gene Ontology annotations
Description: The biological process whose specific outcome is the progression of a face from an initial condition to its mature state. The face is the ventral division of the head.
Identifier: GO:0060324
Parent terms: is a animal gross anatomical part developmental process; part of head development
Child terms with annotated genes: face morphogenesis (18)
Aspect: biological process
Evidence codes: IEA electronic annotation; IMP mutant phenotype; ISS sequence or structural similarity

Genes annotated directly (6):
- ANKRD11 (ankyrin repeat domain 11): involved in, IEA
- CHD7 (chromodomain helicase DNA binding protein 7): involved in, IMP PMID:15300250
- EDNRA (endothelin receptor type A): involved in, IEA
- SOX3 (SRY-box transcription factor 3): involved in, ISS
- WNT5A (Wnt family member 5A): involved in, IMP PMID:19918918
- ZIC3 (Zic family zinc finger 3): involved in, IEA

Further genes annotated to more specific terms (17):
CLDN5, CRISPLD1, CRISPLD2, EP300, MSX1, MYH3, NIPBL, PRICKLE1, PTPN11, RAB3GAP1, RRAS, SKI, STRA6, TBX1, TGFB1, TGFB2, TGFB3
